Set: GOBP_RESPONSE_TO_CHROMATE
Species: Mus musculus
Database: MSigDB 2026.2.Mm, GO biological process
Description: response to chromate
Exact source: GO:0046687

Members (5):
- Serpina1a (serine (or cysteine) peptidase inhibitor, clade A, member 1A)
- Serpina1e (serine (or cysteine) peptidase inhibitor, clade A, member 1E)
- Serpina1d (serine (or cysteine) peptidase inhibitor, clade A, member 1D)
- Serpina1b (serine (or cysteine) preptidase inhibitor, clade A, member 1B)
- Mt1 (metallothionein 1)
